Curated gene-disease associations, Comparative Toxicogenomics Database
Organism: Homo sapiens
Each line gives the genes, then the name.

PHC1 (OMIM 615414) -> MICROCEPHALY 11, PRIMARY, AUTOSOMAL RECESSIVE
CDK6 (OMIM 616080) -> MICROCEPHALY 12, PRIMARY, AUTOSOMAL RECESSIVE
CENPE (OMIM 616051) -> MICROCEPHALY 13, PRIMARY, AUTOSOMAL RECESSIVE
SASS6 (OMIM 616402) -> MICROCEPHALY 14, PRIMARY, AUTOSOMAL RECESSIVE
ANKLE2 (OMIM 616681) -> MICROCEPHALY 16, PRIMARY, AUTOSOMAL RECESSIVE
CIT (OMIM 617090) -> MICROCEPHALY 17, PRIMARY, AUTOSOMAL RECESSIVE
CEP135 (OMIM 614673) -> MICROCEPHALY 8, PRIMARY, AUTOSOMAL RECESSIVE
CEP152 (OMIM 614852) -> MICROCEPHALY 9, PRIMARY, AUTOSOMAL RECESSIVE
KIF11 (OMIM 152950) -> MICROCEPHALY WITH OR WITHOUT CHORIORETINOPATHY, LYMPHEDEMA, OR IMPAIRED INTELLECTUAL DEVELOPMENT
MSMO1 (OMIM 616834) -> MICROCEPHALY, CONGENITAL CATARACT, AND PSORIASIFORM DERMATITIS
IER3IP1 (OMIM 614231) -> MICROCEPHALY, EPILEPSY, AND DIABETES SYNDROME 1
MED17 (OMIM 613668) -> MICROCEPHALY, POSTNATAL PROGRESSIVE, WITH SEIZURES AND BRAIN ATROPHY
QARS1 (OMIM 615760) -> MICROCEPHALY, PROGRESSIVE, WITH SEIZURES AND CEREBRAL AND CEREBELLAR ATROPHY
PNKP (OMIM 613402) -> MICROCEPHALY, SEIZURES, AND DEVELOPMENTAL DELAY
TRMT10A (OMIM 616033) -> MICROCEPHALY, SHORT STATURE, AND IMPAIRED GLUCOSE METABOLISM 1
PPP1R15B (OMIM 616817) -> MICROCEPHALY, SHORT STATURE, AND IMPAIRED GLUCOSE METABOLISM 2
RTTN (OMIM 614833) -> MICROCEPHALY, SHORT STATURE, AND POLYMICROGYRIA WITH OR WITHOUT SEIZURES
STAMBP (OMIM 614261) -> MICROCEPHALY-CAPILLARY MALFORMATION SYNDROME
ADAMTS18 (OMIM 615458) -> MICROCORNEA, MYOPIC CHORIORETINAL ATROPHY, AND TELECANTHUS
MFRP (OMIM 611040) -> MICROPHTHALMIA, ISOLATED 5
PRSS56 (OMIM 613517) -> MICROPHTHALMIA, ISOLATED 6
GDF3 (OMIM 613704) -> MICROPHTHALMIA, ISOLATED 7
ALDH1A3 (OMIM 615113) -> MICROPHTHALMIA, ISOLATED 8
VAX1 (OMIM 614402) -> MICROPHTHALMIA, SYNDROMIC 11
RARB (OMIM 615524) -> MICROPHTHALMIA, SYNDROMIC 12
HMGB3 (OMIM 300915) -> MICROPHTHALMIA, SYNDROMIC 13
RBP4 (OMIM 616428) -> MICROPHTHALMIA/COLOBOMA 10
GDF3 (OMIM 613703); GDF6 (OMIM 613703) -> MICROPHTHALMIA/COLOBOMA 6
ABCB6 (OMIM 614497) -> MICROPHTHALMIA/COLOBOMA 7
TENM3 (OMIM 615145) -> MICROPHTHALMIA/COLOBOMA 9
MAB21L2 (OMIM 615877) -> MICROPHTHALMIA/COLOBOMA AND SKELETAL DYSPLASIA SYNDROME
LTBP2 (OMIM 251750) -> MICROSPHEROPHAKIA AND/OR MEGALOCORNEA, WITH ECTOPIA LENTIS AND WITH OR WITHOUT SECONDARY GLAUCOMA
VEGFA (OMIM 603933) -> MICROVASCULAR COMPLICATIONS OF DIABETES, SUSCEPTIBILITY TO, 1
EPO (OMIM 612623) -> MICROVASCULAR COMPLICATIONS OF DIABETES, SUSCEPTIBILITY TO, 2
ACE (OMIM 612624) -> MICROVASCULAR COMPLICATIONS OF DIABETES, SUSCEPTIBILITY TO, 3
IL1RN (OMIM 612628) -> MICROVASCULAR COMPLICATIONS OF DIABETES, SUSCEPTIBILITY TO, 4
SOD2 (OMIM 612634) -> MICROVASCULAR COMPLICATIONS OF DIABETES, SUSCEPTIBILITY TO, 6
AMMECR1 (OMIM 300990) -> MIDFACE HYPOPLASIA, HEARING IMPAIRMENT, ELLIPTOCYTOSIS, AND NEPHROCALCINOSIS
KCNK18 (OMIM 613656) -> MIGRAINE WITH AURA, SUSCEPTIBILITY TO, 13
EDNRA (OMIM 157300); ESR1 (OMIM 157300); TNF (OMIM 157300) -> MIGRAINE WITH OR WITHOUT AURA, SUSCEPTIBILITY TO, 1
